positive regulation of fatty acid biosynthetic process
Homo sapiens, Gene Ontology annotations

Any process that activates or increases the frequency, rate or extent of the chemical reactions and pathways resulting in the formation of fatty acids.

Identifier: GO:0045723
Synonyms: positive regulation of fatty acid anabolism; positive regulation of fatty acid biosynthesis; positive regulation of fatty acid formation; positive regulation of fatty acid synthesis; up regulation of fatty acid biosynthetic process; up-regulation of fatty acid biosynthetic process
Parent terms: is a regulation of fatty acid biosynthetic process; is a positive regulation of fatty acid metabolic process; is a positive regulation of lipid biosynthetic process
Regulates: positively regulates fatty acid biosynthetic process
Child terms with annotated genes: positive regulation of unsaturated fatty acid biosynthetic process (11)
Aspect: biological process
Evidence codes: IDA direct assay; IEA electronic annotation; IGI genetic interaction; IMP mutant phenotype; ISS sequence or structural similarity

Genes annotated directly (15):
- APOA4 (apolipoprotein A4): involved in, IDA PMID:2307668
- APOA5 (apolipoprotein A5): involved in, IDA PMID:18635818
- APOC2 (apolipoprotein C2): involved in, IDA PMID:10727238
- ELOVL5 (ELOVL fatty acid elongase 5): involved in, IMP PMID:23749231
- GPIHBP1 (glycosylphosphatidylinositol anchored high density lipoprotein binding protein 1): involved in, IDA (has input LPL) PMID:29899144
- KAT2B (lysine acetyltransferase 2B): involved in, IDA PMID:23932781
- LPGAT1 (lysophosphatidylglycerol acyltransferase 1): involved in, IMP PMID:23749231
- MID1IP1 (MID1 interacting protein 1): involved in, ISS; IEA
- MIR182 (microRNA 182): involved in, IGI with RNAcentral:URS000016FF9C_9606 PMID:23823476
- MIR96 (microRNA 96): acts upstream of, IDA PMID:30460077 | involved in, IGI with RNAcentral:URS00001CC379_9606 PMID:23823476
- MLXIPL (MLX interacting protein like): involved in, IEA; ISS PMID:11230181
- NR1H2 (nuclear receptor subfamily 1 group H member 2): acts upstream of, IMP PMID:17186944 | involved in, IEA
- NR1H3 (nuclear receptor subfamily 1 group H member 3): acts upstream of, IMP PMID:17186944 | involved in, IEA
- SIRT2 (sirtuin 2): involved in, IDA PMID:23932781
- SLC45A3 (solute carrier family 45 member 3): involved in, ISS (occurs in adipocyte); IEA

Further genes annotated to more specific terms (11):
- ABCD1 (ATP binding cassette subfamily D member 1)
- ABCD2 (ATP binding cassette subfamily D member 2)
- AVP (arginine vasopressin)
- AVPR1A (arginine vasopressin receptor 1A)
- CD74 (CD74 molecule)
- EDN1 (endothelin 1)
- EDN2 (endothelin 2)
- IL1B (interleukin 1 beta)
- PLA2G3 (phospholipase A2 group III)
- PLAA (phospholipase A2 activating protein)
- PTGS2 (prostaglandin-endoperoxide synthase 2)
